Organism: Homo sapiens
Source: Harmonizome dataset Pathway Commons Protein-Protein Interactions
Set type: interacting protein
Association: protein-protein associations from low-throughput or high-throughput protein-protein interaction data
Measurement: association by data aggregation

Genes (12):
- PIK3R1 (phosphoinositide-3-kinase regulatory subunit 1)
- STAT5A (signal transducer and activator of transcription 5A)
- RELA (RELA proto-oncogene, NF-kB subunit)
- IL23A (interleukin 23 subunit alpha)
- PIK3CA (phosphatidylinositol-4,5-bisphosphate 3-kinase catalytic subunit alpha)
- IL12RB1 (interleukin 12 receptor subunit beta 1)
- STAT1 (signal transducer and activator of transcription 1)
- NFKB1 (nuclear factor kappa B subunit 1)
- STAT3 (signal transducer and activator of transcription 3)
- NFKBIA (NFKB inhibitor alpha)
- STAT4 (signal transducer and activator of transcription 4)
- JAK2 (Janus kinase 2)

Gene set: IL23R
interleukin 23 receptor. The protein encoded by this gene is a subunit of the receptor for IL23A/IL23. This protein pairs with the receptor molecule IL12RB1/IL12Rbeta1, and both are required for IL23A signaling. This protein associates constitutively with Janus kinase 2 (JAK2), and also binds to transcription activator STAT3 in a ligand-dependent manner. [provided by RefSeq, Jul 2008] (NCBI Entrez Gene Database, 149233)
Link: http://www.ncbi.nlm.nih.gov/gene/149233
